Organism: Caenorhabditis elegans
Source: Gene Ontology annotations
Aspect: cellular component
Evidence codes: IBA biological aspect of ancestor; IDA direct assay; IEA electronic annotation

Genes annotated directly (6):
- pkd-2 (Polycystin-2): located in, IDA PMID:16943275; IEA
- K07C11.10 (BBSome-interacting protein 1): is active in, IBA
- tmem-231 (Transmembrane protein 231): is active in, IBA | located in, IEA
- arl-13 (ADP-ribosylation factor-like protein 13B): is active in, IBA | located in, IDA PMID:20231383; IDA PMID:33460640; IEA
- T02G5.3 (EF-hand domain-containing protein): is active in, IBA
- dct-14 (DAF-16/FOXO Controlled, germline Tumor affecting): is active in, IBA

Genes annotated directly: located in, IEA (123):
- str-140 (Serpentine receptor class r-10)
- str-193 (Serpentine receptor class r-10)
- K05D4.9 (Serpentine receptor class r-10)
- str-149 (Serpentine receptor class r-10)
- str-174 (Serpentine receptor class r-10;Seven TM Receptor)
- bbs-5 (BBSome complex member bbs-5)
- str-226 (Serpentine receptor class r-10)
- str-258 (Serpentine receptor class r-10)
- str-115 (Serpentine receptor class r-10)
- str-3 (Serpentine receptor class r-10)
- str-171 (Serpentine receptor class r-10)
- str-144 (Serpentine receptor class r-10)
- str-165 (Serpentine receptor class r-10)
- str-84 (Serpentine receptor class r-10)
- str-89 (Serpentine receptor class r-10)
- str-119 (Serpentine receptor class r-10)
- str-175 (Serpentine receptor class r-10)
- str-151 (Serpentine receptor class r-10)
- str-256 (Serpentine receptor class r-10)
- str-222 (Serpentine receptor class r-10)
- str-200 (Serpentine receptor class r-10)
- str-96 (Serpentine receptor class r-10)
- str-106 (Serpentine receptor class r-10)
- str-162 (Serpentine receptor class r-10)
- str-143 (Serpentine receptor class r-10)
- str-199 (Serpentine receptor class r-10)
- str-228 (Serpentine receptor class r-10)
- str-102 (Serpentine receptor class r-10)
- str-87 (Serpentine receptor class r-10)
- str-160 (Serpentine receptor class r-10)
- str-211 (Serpentine receptor class r-10)
- str-2 (Serpentine receptor class r-10)
- str-261 (Serpentine receptor class r-10)
- str-85 (Serpentine receptor class r-10)
- str-164 (Serpentine receptor class r-10)
- str-159 (Serpentine receptor class r-10)
- str-185 (Serpentine receptor class r-10)
- str-255 (Serpentine receptor class r-10)
- str-155 (Serpentine receptor class r-10)
- str-153 (Serpentine receptor class r-10)
- bbs-4 (BBSome complex member bbs-4)
- str-173 (Serpentine receptor class r-10)
- str-136 (Serpentine receptor class r-10)
- str-254 (Serpentine receptor class r-10)
- str-158 (Serpentine receptor class r-10)
- str-114 (Serpentine receptor class r-10)
- str-99 (Serpentine receptor class r-10)
- str-135 (Serpentine receptor class r-10)
- str-131 (Serpentine receptor class r-10)
- str-168 (Serpentine receptor class r-10)
- str-196 (Serpentine receptor class r-10)
- str-204 (Serpentine receptor class r-10)
- F10A3.12 (Serpentine receptor class r-10)
- str-90 (Serpentine receptor class r-10)
- str-88 (Serpentine receptor class r-10)
- str-166 (Serpentine receptor class r-10)
- rpi-1 (Protein rpi-1)
- Y19D10A.1 (Serpentine receptor class r-10)
- str-206 (Serpentine receptor class r-10)
- str-148 (Serpentine receptor class r-10;Seven TM Receptor)
- str-156 (Serpentine receptor class r-10)
- str-141 (Serpentine receptor class r-10)
- str-112 (Serpentine receptor class r-10)
- str-121 (Serpentine receptor class r-10)
- str-263 (Serpentine receptor class r-10)
- Y9C9A.5 (Serpentine receptor class r-10)
- str-103 (Serpentine receptor class r-10)
- str-205 (Serpentine receptor class r-10)
- str-109 (Serpentine receptor class r-10)
- str-214 (Serpentine receptor class r-10)
- Y19D10A.2 (Serpentine receptor class r-10)
- str-227 (Serpentine receptor class r-10;Seven TM Receptor)
- str-198 (Serpentine receptor class r-10)
- str-123 (Serpentine receptor class r-10)
- str-134 (G protein-coupled receptor;Serpentine receptor class r-10)
- str-260 (Serpentine receptor class r-10;Seven TM Receptor)
- str-139 (Serpentine receptor class r-10)
- str-92 (Serpentine receptor class r-10)
- str-246 (Serpentine receptor class r-10)
- rab-28 (Ras-related protein Rab-28)
- str-208 (Serpentine receptor class r-10)
- str-86 (Serpentine receptor class r-10)
- str-145 (Serpentine receptor class r-10)
- str-221 (Serpentine receptor class r-10)
- str-178 (Serpentine receptor class r-10)
- str-93 (Serpentine receptor class r-10)
- str-111 (Serpentine receptor class r-10)
- str-116 (Serpentine receptor class r-10)
- str-240 (Serpentine receptor class r-10)
- str-181 (Serpentine receptor class r-10)
- mapk-15 (Mitogen-activated protein kinase 15)
- str-172 (Serpentine receptor class r-10)
- str-163 (Serpentine receptor class r-10)
- str-129 (Serpentine receptor class r-10)
- str-177 (Serpentine receptor class r-10)
- str-170 (Serpentine receptor class r-10)
- str-97 (Serpentine receptor class r-10)
- str-225 (Serpentine receptor class r-10)
- str-154 (Serpentine receptor class r-10;Seven TM Receptor)
- str-169 (Serpentine receptor class r-10)
- T06C12.11 (Serpentine receptor class r-10)
- str-101 (Serpentine receptor class r-10)
- str-113 (Serpentine receptor class r-10;Seven TM Receptor)
- str-253 (Serpentine receptor class r-10)
- str-209 (Serpentine receptor class r-10)
- str-124 (Serpentine receptor class r-10)
- str-161 (Serpentine receptor class r-10)
- Y45G12C.10 (Serpentine receptor class r-10)
- str-257 (Serpentine receptor class r-10)
- che-3 (Cytoplasmic dynein 2 heavy chain 1)
- str-146 (Serpentine receptor class r-10)
- str-130 (Serpentine receptor class r-10)
- str-125 (Serpentine receptor class r-10)
- str-252 (Serpentine receptor class r-10)
- Y45G12C.6 (Serpentine receptor class r-10)
- str-220 (Serpentine receptor class r-10)
- odr-10 (Serpentine receptor class r-10)
- str-150 (Serpentine receptor class r-10)
- str-268 (Serpentine receptor class r-10;Seven TM Receptor)
- str-120 (Serpentine receptor class r-10)
- str-267 (Serpentine receptor class r-10)
- str-180 (Serpentine receptor class r-10)
- str-138 (Serpentine receptor class r-10)

GO term: ciliary membrane
The portion of the plasma membrane surrounding a cilium.
Identifier: GO:0060170
Synonyms: cilial membrane; cilium membrane
Parent terms: is a cell projection membrane; is a bounding membrane of organelle; part of cilium
